Organism: Pseudomonas aeruginosa PAO1
Source: Gene Ontology annotations
Aspect: molecular function
Evidence codes: IEA electronic annotation

Genes annotated directly (1):
- PA2164 (glycosyl hydrolase): enables, IEA

GO term: 4-alpha-D-(1->4)-alpha-D-glucanotrehalose trehalohydrolase activity
Catalysis of the hydrolysis of alpha-(1->4)-D-glucosidic linkage in 4-alpha-D-{(1->4)-alpha-D-glucanosyl}n trehalose to yield trehalose and alpha-(1->4)-D-glucan.
Identifier: GO:0033942
Parent terms: is a hydrolase activity, hydrolyzing O-glycosyl compounds
